sodium:proton antiporter activity (GO:0015385)
Caenorhabditis elegans, WormEnrichr library GO Molecular Function AutoRIF Predicted zscore

Set type: genes predicted for the term from their co-expression with genes already linked to it

Genes (199):
abt-4, strt-10, ifo-1, cah-3, fbl-1, act-5, H43E16.1, F13D2.1, ctsa-3.1, lfe-2, nhr-14, gyg-1, kgb-1, glt-1, F47G3.1, pat-12, tre-4, gtl-1, B0303.11, unc-82, zipt-2.1, ugt-17, ugt-48, sdha-1, cpna-1,
dec-7, wdr-62, gas-1, C39H7.4, xdh-1, F36G3.1, hex-2, T21C9.6, snf-3, inx-15, T08B1.1, Y54F10AM.8, tyr-6, mct-4, zipt-13, lim-9, soc-2, clh-1, C05C8.7, vha-5, nep-17, cest-9.2, ucr-2.2, rskn-2, pcp-2,
Y32F6A.4, nep-2, ifp-1, C38H2.2, scav-1, bgal-2, inx-16, sptl-2, F49E2.2, pat-2, Y7A5A.1, exc-15, bas-1, F56F10.1, C18A11.3, M04C3.1, acs-5, C18B2.5, fdr-1, T19D12.1, egl-44, pcp-1, vha-11, lev-11, vha-15,
fard-1, dct-6, haf-4, vha-20, vha-16, ptr-24, pho-1, inx-13, R09H10.5, aqp-7, ttr-18, saeg-1, T19D12.6, tdo-2, Y102A11A.3, hmit-1.3, gcp-2.1, D2092.4, ifc-2, F55H12.3, Y43C5A.2, tmem-24, alp-1, vha-12, atn-1,
C14H10.3, C49A9.9, hsp-25, bar-1, ptr-14, vha-6, eps-8, tmem-135, nep-22, oac-46, maph-1.1, C26B9.5, C29F3.7, dlk-1, Y32F6B.1, nrfl-1, hir-1, gba-1, acy-3, nspg-6, test-1, ifb-1, F07A11.4, C05D12.3, pcp-4,
pes-7, Y106G6H.1, enpp-1, fut-8, hrg-11.3, ifb-2, hpo-34, K09G1.1, mrp-1, AC3.5, asb-2, csq-1, F21D5.3, gly-6, dhcr-24, bcat-1, F16F9.4, mca-2, K11D9.3, nspg-13, sma-5, trak-1, ifd-1, K04A8.1, kola-5,
nhr-8, kin-2, slc-36.2, nkb-3, lin-18, ceh-18, C12D12.1, F14B8.5, ctsa-2, Y16B4A.2, T28F3.8, gei-1, F09B12.3, math-26, adt-2, gtnt-42, ncx-1, kcc-2, pgp-3, math-4, ampd-1, mans-2, best-14, kin-29, got-1.2,
T16G12.1, spin-1, irg-7, F46H5.7, dsc-4, F56D5.6, pcp-3, kola-2, itx-1, C49A9.3, egl-15, fshr-1, mua-6, smp-2, T02C5.1, haf-9, C23H3.2, F22E12.1, cpz-2, R07E3.1, catp-7, catp-5, mct-3, F17C11.12
